microRNA set: WSB1
Species: Homo sapiens
Database: miEAA, NPInter precursor

microRNAs (7):
- hsa-mir-320a
- hsa-mir-216b
- hsa-mir-448
- hsa-mir-137
- hsa-mir-181d
- hsa-mir-181c
- hsa-mir-421
